# FOXD4 (forkhead box D4)

Organism: Homo sapiens
Source: ChEA3 tissue library, urinary
Content: genes co-expressed with the factor in samples of this tissue

Co-expressed genes (300):
FOXD4L1, MCIDAS, TIGD3, THAP10, C9orf40, NCLN, ADISSP, MRPL4, MAP6D1, BOP1, WNT10B, ARMC6, MTFR2, PPAN, SGTA, THOP1, ALYREF, GEMIN8P4, TOMM40, ATAD3A, RANGAP1, PYCR3, IRAK1, UBE2S, RUVBL2,
DLX1, CFAP119, HUS1B, FARSA, AKT1S1, NDOR1, PSMD3, POLR3H, C19orf73, SAC3D1, CCDC116, RECQL4, TRABD, BYSL, NOC2L, TELO2, ADAT3, ZWINT, MYBL2, NOC4L, TEDC1, TUBG1, CDC45, FRS3, MANEAL,
RCC1, PLK1, SLC39A3, TACC3, PRR22, TRIP13, PDXP, CDKN2C, TMEM250, NAA10, MRM1, TSSK5P, YDJC, TFDP1, DPH2, RAET1K, LRRC59, IPO4, CDCA5, POP7, KHSRP, HROB, LMNB2, EIF4G1, MRPL12,
PTBP1, LRWD1, ENTR1, CDX2, PGP, NKX3-2, ASF1B, NOP2, GRK6, RBM42, BIRC5, FKBPL, CHAF1A, RAD54L, DDX49, MRPL37, RABL6, POLR2E, CMC4, EIF4A3, BCL2L12, RAVER1, DNAAF5, MRPL38, UHRF1,
OAZ1, ESS2, DDX54, DUS1L, WDR5, TMUB1, RPUSD1, TEDC2, CLPP, WDR46, NABP2, CDC20, GTSE1, CCDC137, ABHD16B, OTX1, CCT7, AC004967.7, ZMYND19, PYCR2, RNF40, STIP1, UBL4A, FBXW9, CCT3,
NCDN, TOB2P1, PRMT5, CTB-50L17.10, NSUN5, NUP62, NELFB, ULBP3, EMD, ZNF696, REXO4, POMGNT2, AIMP2, PES1, DCLRE1B, COPS3, TRMT61A, SNAP47, RNF126, AMH, BORCS8-MEF2B, PUSL1, PRDM13, TMEM198, KPTN,
SAPCD2, DHX16, POLRMT, CCDC124, SMPD4, RP11-573D15.1, FEN1, NT5C3B, DCTPP1, ASIC3, PKMYT1, MDH2, PRC1, SIGMAR1, ANO7, PRCC, RAC3, MLST8, UBE2M, DOLPP1, SNRPB, EIF3B, MRPS34, MRGBP, PA2G4,
ELK1, UFSP1, SH3GL1, TCFL5, BORA, KLF16, LHX2, MAP2K2, RNASEH2A, TCF19, KATNB1, EIF5A, WRAP73, YTHDF1, TPI1P2, PSMB2, POLE3, MEN1, FBXL6, RPA2, UBE2J2, TMEM11, MPV17L2, DHFR, PPP6R1,
XRCC6, DLX4, CATSPERQ, NRL, MCM2, CFAP184, DHX37, SENP3, TOR2A, C17orf100, GPKOW, DDA1, EXOSC5, GBX1, KIFC1, TROAP, LRR1, CTU2, RFC2, TCOF1, NHP2, PAXX, GTF3C5, TK1, DTYMK,
CANT1, AURKB, MCM7, NCAPH, WDR77, HPRT1, PMPCA, DDX39A, NME2, PLA2G12AP1, AP3D1, DRG2, TTLL12, INCENP, CDCA8, TRIM28, LINC02693, WDR18, PPP5C, UBQLN4, SART1, CDCA4, PARP1, RP11-259G18.1, DNMT1,
TMEM201, H2AX, ARF1, GRWD1, ANKRD63, POLD1, PRRT4, NAXE, SSNA1, SSRP1, LRRC45, TRAF2, UBE2T, USP39, ABT1, TCP1, EIF3G, HSPBP1, HMGN2, B4GALT2, FOXM1, TBC1D10B, GMNN, VGLL2, ZNF668,
NME1, ADRM1, FTSJ3, ESPL1, PIGW, PSMC3IP, VARS1, ENTREP3, BCS1L, HGH1, MCM4, TMEM203, TBL3, PPP4C, HIRIP3, ZNHIT2, HOXC13, PIN1, LRRC14, NEUROG2, RGS19, HNRNPA1P10, MCM5, FZD9, CDCA3
